InterPro Domains 2019
Organism: Homo sapiens
Source: Enrichr
Each entry lists genes whose proteins contain a domain or belong to a family.

## Domain of unknown function DUF4704
Genes: LRBA, NBEAL1, NBEAL2, NBEA, NBEAP1

## Domain of unknown function DUF4749
Genes: PDLIM2, PDLIM1, PDLIM4, PDLIM3, LDB3, PDLIM5

## Drought induced 19 protein type, zinc-binding domain
Genes: RNF114, ZEB1, RNF125, RNF138, ZEB2, RNF166, KCMF1

## Dullard phosphatase domain, eukaryotic
Genes: CTDNEP1, CTDSP1, CTDSP2, CTDSPL2, CTDSPL

## Dynamin GTPase effector
Genes: MX1, DNM1P34, MX2, DNM1, DNM2, DNM1L, DNM3

## Dynamin central domain
Genes: MX1, MX2, DNM1, DNM2, DNM1L, DNM3

## Dynamin, GTPase domain
Genes: MX1, OPA1, MX2, DNM1, DNM2, DNM1L, DNM3

## E2F transcription factor, CC-MB domain
Genes: E2F1, E2F2, E2F3, E2F4, E2F5, E2F6

## EF-hand domain, type 1
Genes: DTNA, DTNB, DMD, UTRN, DYTN, DRP2

## EF-hand domain, type 2
Genes: DTNA, DTNB, DMD, UTRN, DYTN, DRP2

## EF-hand, Ca insensitive
Genes: SPTA1, ACTN4, ACTN3, ACTN2, ACTN1, SPTAN1

## EH domain-containing protein, N-terminal
Genes: EHD2, EHD3, EHD4, SRL, EHD1

## ELMO domain
Genes: ELMOD1, ELMOD3, ELMOD2, ELMO1, ELMO2, ELMO3

## ERAP1-like C-terminal domain
Genes: ENPEP, ANPEP, ERAP1, LVRN, ERAP2, LNPEP, TRHDE, NPEPPS

## ERCC4 domain
Genes: EME1, ERCC4, EME2, FANCM, MUS81

## EXPERA domain
Genes: EBP, EBPL, TMEM97, TM6SF2, TM6SF1

## EamA domain
Genes: SLC35F3, SLC35F5, SLC35G1, SLC35G3, SLC35G2

## Elongation factor EFG, domain V-like
Genes: GFM2, GFM1, EFL1, GUF1, EEF2, EFTUD2

## Elp3/MiaB/NifB
Genes: RSAD1, RSAD2, CDK5RAP1, ELP3, MOCS1, LIAS, CDKAL1

## Enhancer of polycomb-like, N-terminal
Genes: BRPF1, BRD1, BRPF3, EPC1, JADE2, EPC2, JADE1, JADE3

## Ephrin receptor-binding domain
Genes: EFNA2, EFNB3, EFNA1, EFNB2, EFNA4, EFNA3, EFNB1, EFNA5

## Ephrin-A ectodomain
Genes: EFNA2, EFNA1, EFNA4, EFNA3, EFNA5

## Epsin, ENTH domain
Genes: ENTHD1, CLINT1, EPN1, EPN2, EPN3

## Exoribonuclease, phosphorolytic domain 1
Genes: EXOSC8, EXOSC7, EXOSC6, PNPT1, EXOSC5, EXOSC9, EXOSC4

## Exoribonuclease, phosphorolytic domain 2
Genes: EXOSC8, EXOSC7, PNPT1, EXOSC5, EXOSC9, EXOSC4

## Exportin-1/Importin-beta-like
Genes: XPO1, IPO13, XPO5, XPOT, XPO6, TNPO3

## Extracellular Endonuclease, subunit A
Genes: ENDOG, ENPP1, ENPP3, ENDOD1, ENPP2, EXOG

## F-box associated (FBA) domain
Genes: FBXO17, FBXO2, FBXO27, FBXO6, FBXO44, NCCRP1

## FAD-binding 8
Genes: DUOX1, DUOX2, NOX4, NOX5, CYBB, NOX1, NOX3

## FAD-binding domain
Genes: MICAL2, MICAL1, MICAL3, KMO, COQ6

## FAD-binding domain, PCMH-type
Genes: LDHD, AGPS, AOX1, XDH, D2HGDH, DHCR24

## FAM69, protein-kinase domain
Genes: PKDCC, DIPK1C, DIPK1B, DIPK1A, DIPK2B, DIPK2A

## FAM83, N-terminal
Genes: SACK1H, SACK1G, SACK1F, SACK1A, SACK1E, SACK1D, SACK1C, SACK1B

## FAST kinase leucine-rich
Genes: FASTKD1, FASTKD2, FASTKD3, FASTK, FASTKD5, FASTKD4

## FAST kinase-like protein, subdomain 2
Genes: FASTKD1, FASTKD2, FASTKD3, FASTK, FASTKD5, FASTKD4

## FATC domain
Genes: TRRAP, SMG1, ATM, PRKDC, MTOR, ATR

## FCP1 homology domain
Genes: TIMM50, CTDNEP1, CTDSP1, CTDP1, CTDSP2, UBLCP1, CTDSPL2, CTDSPL

## FF domain
Genes: TCERG1, TCERG1L, PRPF40B, PRPF40A, ARHGAP5, ARHGAP35

## FY-rich, C-terminal
Genes: FYRD1, KMT2B, KMT2A, KMT2D, KMT2C

## FY-rich, N-terminal
Genes: FYRD1, KMT2B, KMT2A, KMT2D, KMT2C

